# T cell, Intestine

Organism: Mus musculus
Source: CellMarker 2.0
Tissue: Intestine
Condition: normal

Marker genes (3):
- TCRγδ: experiment (PMID 33329525)
- TCR β: experiment (PMID 33329525)
- Cd3e (CD3 antigen, epsilon polypeptide): reported as CD3; experiment (PMID 33329525)

Cell Ontology: CL:0000084
Papers: Optimized Protocol for Characterization of Mouse Gut Innate Lymphoid Cells. Frontiers in immunology 2020 (PMID 33329525)
